# papaverine

Organism: Rattus norvegicus
Source: DrugCentral

Targets (4):
- Pde10a (phosphodiesterase 10A): pIC50 7.44; enzyme
- Pde1a (phosphodiesterase 1A): pIC50 4.92; enzyme
- Pde1b (phosphodiesterase 1B): pIC50 4.92; enzyme
- Pde1c (phosphodiesterase 1C): pIC50 4.92; enzyme
